MILTIRONE
Homo sapiens, DGIdb

Targets (5):
- MAPK13 (mitogen-activated protein kinase 13): DTC
- MAPK14 (mitogen-activated protein kinase 14): DTC
- MAPK12 (mitogen-activated protein kinase 12): DTC
- ABCB1 (ATP binding cassette subfamily B member 1): DTC
- MAPK11 (mitogen-activated protein kinase 11): DTC
